# Wide spaced nipples

Organism: Homo sapiens
Source: DisGeNET, all sources
Class: Finding

Score 0.1 to 0.3 (96):
ARCN1, BRAF, CBL, CPT2, DHCR7, DUSP6, MEGF8, ERCC6, FGF8, FGFR1, FLG, MTOR, GATA4, GATA6, GNRH1, GNRHR, HNRNPK, IGF1R, ANOS1, KISS1, KRAS, MAB21L1, KMT2A, MT-ATP6, NOTCH2,
NRAS, PMM2, PTCH1, PTPN11, NECTIN1, RAF1, RASA2, RIT1, RRAS, SMARCA2, SMS, SOS1, SOS2, SRY, TAC3, TACR3, TFAP2A, UBA1, UBE2A, KAT6A, LZTR1, OFD1, CDK13, TP63, FGF17,
ARHGEF2, COG1, HS6ST1, CHST3, HDAC4, KIAA0586, CERT1, MRAS, PUF60, CILK1, RAB18, EXOC6B, ADNP, GRIP1, KAT6B, PIGN, NSMF, KIFBP, INTU, TMCO1, CHD7, PEX26, PACS1, WDR11, ERMARD,
KLHL7, PROK2, GNPTAB, TBL1XR1, ALG9, CSPP1, FRAS1, SPRY4, TRAF7, KISS1R, PROKR2, AMER1, A2ML1, B3GLCT, CEP120, ASXL1, IBA57, TUBB, KANSL1, CCDST, FREM2

UMLS: C1827524
